Set: Pituitary Male 30-39
Species: Homo sapiens
Database: Enrichr library GTEx Tissues V8 2023
Set type: genes expressed above or below average in a tissue or tissue sample
Resource: https://gtexportal.org/home/

Up-regulated or higher (100):
- ARFGAP1 (ARF GTPase activating protein 1)
- ARHGAP36 (Rho GTPase activating protein 36)
- ASIC4 (acid sensing ion channel subunit family member 4)
- BAIAP3 (BAI1 associated protein 3)
- C14orf39 (chromosome 14 open reading frame 39)
- C17orf100 (chromosome 17 open reading frame 100)
- C21orf58 (chromosome 21 open reading frame 58)
- C2CD4A (C2 calcium dependent domain containing 4A)
- C2orf15 (chromosome 2 open reading frame 15)
- CACNA1D (calcium voltage-gated channel subunit alpha1 D)
- CBARP (CACN subunit beta associated regulatory protein)
- CDKN2A (cyclin dependent kinase inhibitor 2A)
- CEP126 (centrosomal protein 126)
- CERK (ceramide kinase)
- CFAP47 (cilia and flagella associated protein 47)
- CFC1 (cryptic, EGF-CFC family member 1)
- CHD5 (chromodomain helicase DNA binding protein 5)
- CHGB (chromogranin B)
- CHST8 (carbohydrate sulfotransferase 8)
- CLDN9 (claudin 9)
- CNGA3 (cyclic nucleotide gated channel subunit alpha 3)
- COL11A2 (collagen type XI alpha 2 chain)
- COL22A1 (collagen type XXII alpha 1 chain)
- COL2A1 (collagen type II alpha 1 chain)
- COL9A2 (collagen type IX alpha 2 chain)
- CRHR2 (corticotropin releasing hormone receptor 2)
- CSHL1 (chorionic somatomammotropin hormone like 1)
- DLK1 (delta like non-canonical Notch ligand 1)
- DPH1 (diphthamide biosynthesis 1)
- FAM163A (family with sequence similarity 163 member A)
- FAM86B1 (family with sequence similarity 86 member B1 (gene/pseudogene))
- FOXO6 (forkhead box O6)
- GALR1 (galanin receptor 1)
- GCK (glucokinase)
- GH1 (growth hormone 1)
- GHRHR (growth hormone releasing hormone receptor)
- GHSR (growth hormone secretagogue receptor)
- GNAS (GNAS complex locus)
- GNB3 (G protein subunit beta 3)
- GPHA2 (glycoprotein hormone subunit alpha 2)
- GPR61 (G protein-coupled receptor 61)
- HES6 (hes family bHLH transcription factor 6)
- HTATSF1 (HIV-1 Tat specific factor 1)
- IGSF1 (immunoglobulin superfamily member 1)
- INSM1 (INSM transcriptional repressor 1)
- IRS4 (insulin receptor substrate 4)
- KCNH8 (potassium voltage-gated channel subfamily H member 8)
- KSR2 (kinase suppressor of ras 2)
- LHX3 (LIM homeobox 3)
- MAGEL2 (MAGE family member L2)
- MYO15A (myosin XVA)
- NAALAD2 (N-acetylated alpha-linked acidic dipeptidase 2)
- NEUROD4 (neuronal differentiation 4)
- NLRP1 (NLR family pyrin domain containing 1)
- NNAT (neuronatin)
- NTN5 (netrin 5)
- NXF2B (nuclear RNA export factor 2B)
- OR10G3 (olfactory receptor family 10 subfamily G member 3)
- OR13C2 (olfactory receptor family 13 subfamily C member 2)
- OTOS (otospiralin)
- PCDHB1 (protocadherin beta 1)
- PCSK1N (proprotein convertase subtilisin/kexin type 1 inhibitor)
- PHF21B (PHD finger protein 21B)
- PLD3 (phospholipase D family member 3)
- POMC (proopiomelanocortin)
- POU1F1 (POU class 1 homeobox 1)
- PRL (prolactin)
- PRLHR (prolactin releasing hormone receptor)
- PROP1 (PROP paired-like homeobox 1)
- REC8 (REC8 meiotic cohesin complex component)
- RIIAD1 (regulatory subunit of type II PKA R-subunit domain containing 1)
- RIMBP2 (RIMS binding protein 2)
- RNF224 (ring finger protein 224)
- RPEL1 (ribulose-5-phosphate-3-epimerase like 1)
- SCG5 (secretogranin V)
- SIX6 (SIX homeobox 6)
- SSTR5 (somatostatin receptor 5)
- TBX19 (T-box transcription factor 19)
- TCP11X1 (t-complex 11 family, X-linked 1)
- TCP11X2 (t-complex 11 family, X-linked 2)
- TMEM179 (transmembrane protein 179)
- TMEM244 (transmembrane protein 244)
- TPH2 (tryptophan hydroxylase 2)
- TRHR (thyrotropin releasing hormone receptor)
- TRPC3 (transient receptor potential cation channel subfamily C member 3)
- TSHB (thyroid stimulating hormone subunit beta)
- TUB (TUB bipartite transcription factor)
- UBTFL1 (upstream binding transcription factor like 1)
- UGT2A1 (UDP glucuronosyltransferase family 2 member A1 complex locus)
- USP17L11 (ubiquitin specific peptidase 17 like family member 11)
- VWA3A (von Willebrand factor A domain containing 3A)
- VWA5B1 (von Willebrand factor A domain containing 5B1)
- VWA7 (von Willebrand factor A domain containing 7)
- VWDE (von Willebrand factor D and EGF domains)
- ZDBF2 (zinc finger DBF-type containing 2)
- ZFR2 (zinc finger RNA binding protein 2)
- ZNF10 (zinc finger protein 10)
- ZNF667 (zinc finger protein 667)
- ZP1 (zona pellucida glycoprotein 1)
- ZSCAN1 (zinc finger and SCAN domain containing 1)
